Organism: Homo sapiens
Source: Harmonizome dataset TISSUES Text-mining Tissue Protein Expression Evidence Scores
Set type: tissue
Association: protein-tissue associations from automated text-mining of biomedical literature
Measurement: association by text-mining

Genes (108):
- ALDH2 (aldehyde dehydrogenase 2 family member)
- FMR1 (fragile X messenger ribonucleoprotein 1)
- TSPEAR (thrombospondin type laminin G domain and EAR repeats)
- IDS (iduronate 2-sulfatase)
- KRTDAP (keratinocyte differentiation associated protein)
- ASB17 (ankyrin repeat and SOCS box containing 17)
- ESD (esterase D)
- COL4A5 (collagen type IV alpha 5 chain)
- PGM1 (phosphoglucomutase 1)
- STX17 (syntaxin 17)
- RPTN (repetin)
- CYP4F8 (cytochrome P450 family 4 subfamily F member 8)
- HRNR (hornerin)
- KRTAP11-1 (keratin associated protein 11-1)
- FLG (filaggrin)
- CLRN1 (clarin 1)
- HPRT1 (hypoxanthine phosphoribosyltransferase 1)
- DNASE1L1 (deoxyribonuclease 1 like 1)
- SARNP (SAP domain containing ribonucleoprotein)
- S100A3 (S100 calcium binding protein A3)
- ASB2 (ankyrin repeat and SOCS box containing 2)
- GALK1 (galactokinase 1)
- AMELY (amelogenin Y-linked)
- TNN (tenascin N)
- AMELX (amelogenin X-linked)
- HVCN1 (hydrogen voltage gated channel 1)
- XG (Xg glycoprotein (Xg blood group))
- ALDH3A1 (aldehyde dehydrogenase 3 family member A1)
- GALT (galactose-1-phosphate uridylyltransferase)
- NDUFA9 (NADH:ubiquinone oxidoreductase subunit A9)
- ADH1B (alcohol dehydrogenase 1B (class I), beta polypeptide)
- TCOF1 (treacle ribosome biogenesis factor 1)
- CRIP1 (cysteine rich protein 1)
- KRT16 (keratin 16)
- TGM3 (transglutaminase 3)
- CSE1L (chromosome segregation 1 like)
- MIR19A (microRNA 19a)
- PDHA1 (pyruvate dehydrogenase E1 subunit alpha 1)
- USH1C (USH1 protein network component harmonin)
- SPINK5 (serine peptidase inhibitor Kazal type 5)
- RPGRIP1L (RPGRIP1 like)
- KIF1B (kinesin family member 1B)
- APRT (adenine phosphoribosyltransferase)
- TCHH (trichohyalin)
- LTBP3 (latent transforming growth factor beta binding protein 3)
- FGA (fibrinogen alpha chain)
- LTBP2 (latent transforming growth factor beta binding protein 2)
- AMT (aminomethyltransferase)
- ABO (ABO, alpha 1-3-N-acetylgalactosaminyltransferase and alpha 1-3-galactosyltransferase)
- PTOV1 (PTOV1 extended AT-hook containing adaptor protein)
- REG1A (regenerating family member 1 alpha)
- ARSH (arylsulfatase family member H)
- PGM3 (phosphoglucomutase 3)
- USH2A (usherin)
- KERA (keratocan)
- SRY (sex determining region Y)
- FLNA (filamin A)
- KRT17 (keratin 17)
- OR10A4 (olfactory receptor family 10 subfamily A member 4)
- G6PD (glucose-6-phosphate dehydrogenase)
- CLEC3B (C-type lectin domain family 3 member B)
- PAFAH1B1 (platelet activating factor acetylhydrolase 1b regulatory subunit 1)
- LPP (LIM domain containing preferred translocation partner in lipoma)
- MDH2 (malate dehydrogenase 2)
- AFF2 (ALF transcription elongation factor 2)
- HLA-DQA1 (major histocompatibility complex, class II, DQ alpha 1)
- B4GALNT2 (beta-1,4-N-acetyl-galactosaminyltransferase 2 (SID blood group))
- PHEX (phosphate regulating endopeptidase X-linked)
- TGFB3 (transforming growth factor beta 3)
- IVL (involucrin)
- MDH1 (malate dehydrogenase 1)
- TGFBR2 (transforming growth factor beta receptor 2)
- ALAS1 (5'-aminolevulinate synthase 1)
- KRT15 (keratin 15)
- ATN1 (atrophin 1)
- ACP3 (acid phosphatase 3)
- GLO1 (glyoxalase I)
- KRT10 (keratin 10)
- DCX (doublecortin)
- NPS (neuropeptide S)
- HADH (hydroxyacyl-CoA dehydrogenase)
- FGFR2 (fibroblast growth factor receptor 2)
- HMBS (hydroxymethylbilane synthase)
- ADRB3 (adrenoceptor beta 3)
- GLA (galactosidase alpha)
- PMP22 (peripheral myelin protein 22)
- DEFB4A (defensin beta 4A)
- KRT31 (keratin 31)
- TPI1 (triosephosphate isomerase 1)
- STS (steroid sulfatase)
- L1CAM (L1 cell adhesion molecule)
- AGO2 (argonaute RISC catalytic component 2)
- TGM1 (transglutaminase 1)
- RHCE (Rh blood group CcEe antigens)
- HEXA (hexosaminidase subunit alpha)
- CD2 (CD2 molecule)
- ADA (adenosine deaminase)
- KIT (KIT proto-oncogene, receptor tyrosine kinase)
- GC (GC vitamin D binding protein)
- TSHB (thyroid stimulating hormone subunit beta)
- PC (pyruvate carboxylase)
- CSN3 (casein kappa)
- TGFBR1 (transforming growth factor beta receptor 1)
- UCN (urocortin)
- TGM2 (transglutaminase 2)
- ALAD (aminolevulinate dehydratase)
- CBLIF (cobalamin binding intrinsic factor)
- APOA2 (apolipoprotein A2)

Gene set: hair root
The enlarged basal part of a hair within the skin. (BRENDA Tissue and Enzyme Source Ontology, BTO_0000555)
